pharyngeal pumping reduced WBPhenotype:0000019
Caenorhabditis elegans, WormEnrichr library RNAi Phenotypes WormBase 2018

Set type: genes associated with a phenotype

Genes (37):
- acox-1.2 (Acyl-coenzyme A oxidase acox-1.2)
- acox-1.3 (Acyl-coenzyme A oxidase acox-1.3)
- acox-1.4 (Acyl-coenzyme A oxidase acox-1.4)
- acs-4 (long-chain-fatty-acid--CoA ligase)
- acs-5 (Long-chain-fatty-acid--CoA ligase)
- adk-1 (Adenosine kinase)
- apy-1 (Apyrase apy-1)
- bah-2 (Glycosyltransferase family 92 protein)
- calu-1 (EF-hand domain-containing protein;Reticulocalbin-3)
- cpt-6 (Choline/carnitine acyltransferase domain-containing protein)
- cst-1 (Serine/threonine-protein kinase cst-1 37kDa subunit)
- cst-2 (Serine/threonine-protein kinase cst-1)
- cyp-33E1 (CYtochrome P450 family)
- cyp-33E2 (CYtochrome P450 family)
- dop-5 (G-protein coupled receptors family 1 profile domain-containing protein)
- drl-1 (Protein drl-1)
- eat-2 (Neuronal acetylcholine receptor subunit eat-2)
- frh-1 (Frataxin, mitochondrial)
- ftt-2 (14-3-3 domain-containing protein;14-3-3-like protein 2)
- gas-1 (putative NADH dehydrogenase)
- glr-7 (GLutamate Receptor family (AMPA))
- H41C03.1 (CRAL-TRIO domain-containing protein)
- hmgs-1 (Hydroxymethylglutaryl-CoA synthase)
- hsp-6 (Heat shock protein hsp-6)
- imp-2 (Intramembrane protease 2)
- kars-1 (Lysine--tRNA ligase)
- nduf-2.2 (Complex I-49kD)
- nhx-2 (Na(+)/H(+) exchanger protein 2)
- pbo-1 (EF-hand domain-containing protein)
- ser-3 (G-protein coupled receptors family 1 profile domain-containing protein)
- ser-7 (G-protein coupled receptors family 1 profile domain-containing protein)
- shn-1 (Protein shank)
- spl-1 (Sphingosine-1-phosphate lyase)
- tkt-1 (transketolase)
- tni-4 (Troponin I 4)
- tph-1 (Biopterin-dependent aromatic amino acid hydroxylase family profile domain-containing protein)
- Y71H2AL.2 (CX domain-containing protein)
